PD233103
Homo sapiens, Probes & Drugs

Targets (4):
- CYP1A2 (cytochrome P450 family 1 subfamily A member 2): biochemical pActivity 4.5
- CYP2C19 (cytochrome P450 family 2 subfamily C member 19): biochemical pActivity 5.65
- MAPK1 (mitogen-activated protein kinase 1): biochemical pActivity 4.9
- PTPN11 (protein tyrosine phosphatase non-receptor type 11): biochemical pActivity 4.95
